Organism: Homo sapiens
Source: Enrichr library Rummagene kinases
Set type: gene sets mined from supplementary tables of open-access papers
Resource: https://rummagene.com/

Genes (427):
ABCC4, ABI1, ACAT2, ACLY, ACTB, ACTBL2, ACTG1, ACTN4, ACTR2, ACTR3, ADAM10, ADRM1, ADSS2, AHCY, AKR1A1, ALDOA, ALDOC, ANO6, ANXA1, ANXA11, ANXA4, ANXA6, AP2A1, APEH, ARHGAP1,
ARHGAP15, ARHGDIA, ARHGDIB, ARPC1B, ARPC2, ARPC3, ARPC5, ASAH1, ATIC, ATP5F1A, ATXN10, B2M, BLVRA, BROX, BST2, BTK, CACNA2D2, CACYBP, CALB2, CALR, CANX, CAP1, CAPG, CAPN1, CAPNS1,
CAPZA1, CAPZA2, CAPZB, CBFB, CBR1, CCT2, CCT3, CCT4, CCT5, CCT6A, CCT7, CCT8, CD276, CD46, CD47, CD55, CD63, CD81, CD84, CD9, CD99L2, CDCA3, CEP55, CFL1, CHMP4B,
CHMP4BP1, CHMP6, CIB1, CIT, CKB, CLIC1, CLTA, CLTC, CMPK1, CNDP2, COPB2, CORO1A, CORO1B, CORO1C, CPPED1, CS, CSTB, CTPS1, CTSD, DAG1, DAGLA, DBI, DIAPH1, DNAJB1, DNM2,
DOCK11, DOCK2, DUT, DYNC1H1, DYNLL1, EEF1D, EEF1G, EEF2, EFNB1, EFR3A, EHD4, EIF2S2, EIF3J, EIF4H, ENO1, ENO2, ENSA, ERBIN, ERP29, ESYT1, EZR, F2, FASN, FDPS, FERMT2,
FERMT3, FHL1, FHL2, FLNB, FRMD8, FRMD8P1, FSCN1, G6PD, GALK1, GAPDH, GART, GDI1, GDI2, GFPT1, GIGYF2, GIPC1, GLO1, GLUL, GNAQ, GNPDA1, GNS, GOT1, GPI, GRN, GSN,
GSR, GSS, GSTM3, GSTP1, GYG1, HCLS1, HNRNPA2B1, HNRNPH1, HNRNPL, HNRNPU, HPGD, HSD17B4, HSP90AA1, HSP90AA4P, HSP90AB1, HSP90AB3P, HSP90B1, HSP90B2P, HSPA4, HSPA5, HSPA8, HSPA9, HSPB1, HSPD1, HSPE1,
HSPH1, IDH1, IFIT1, IFIT1B, IFIT3, IGSF8, ILK, INPP5D, IPO7, IQGAP1, IQGAP2, ITGA4, ITGB3, ITM2B, KIF14, KIF2A, KRT1, KRT10, KRT2, KRT5, KRT9, L1CAM, LAP3, LAPTM5, LCP1,
LCP2, LDHA, LDHB, LGALS1, LGALS3, LGALS9, LGALS9B, LGALS9C, LMNB1, LPXN, LRP4, MARK2, MAT2A, MDH1, MDH2, MFGE8, MIF, MINK1, MSN, MTHFD1, MVB12A, MYADM, MYH9, MYL6, MYO10,
MYO1F, NACA, NAMPT, NAP1L1, NAP1L4, NAPA, NAPG, NARS1, NCSTN, NEO1, NHERF1, NIBAN1, NIBAN2, NPM1, NSFL1C, NTRK1, NUCLEOLIN, NUDC, OAS1, OAS2, OLA1, P4HB, PACSIN2, PAFAH1B1, PAFAH1B2,
PAICS, PAK2, PALM2AKAP2, PARK7, PCNA, PDCD6, PDCD6IP, PDIA3, PDIA6, PDLIM1, PDLIM5, PEBP1, PEPD, PFKL, PFKP, PFN1, PGD, PGK1, PHACTR4, PHB1, PKM, PLEKHO1, PLIN3, PLPP1, PLSCR1,
PLXND1, PNP, PPA1, PPIA, PPIB, PPP1CC, PPP1R12A, PRDX1, PRDX5, PRDX6, PRKAR1A, PRKAR2A, PRKCB, PRNP, PSMA1, PSMA2, PSMA3, PSMB2, PSMD11, PSME1, PSMG1, PTPN6, PTPRJ, PYGL, RAB14,
RAB2A, RAB32, RAB7A, RAB8B, RAC2, RACK1, RALA, RALB, RAN, RANBP1, RAP2C, RASA2, RASA3, RHOA, RNH1, RPL11, RPL12, RPL13, RPL15, RPL18, RPL18A, RPL19, RPL24, RPL6, RPL7,
RPLP2, RPN1, RPS14, RPS16, RPS18, RPS2, RPS21, RPS24, RPS28, RPS3, RPS3A, RPS6, RPS8, RPSA, RPSA2, SCARB1, SDCBP, SEMA7A, SEPTIN7, SERPINB1, SH3BGRL, SH3BGRL3, SH3KBP1, SH3PXD2B, SIGLEC14,
SIGLEC5, SKP1, SLC16A3, SLC1A4, SLC1A5, SLC25A5, SLC44A1, SND1, SNX17, SNX5, SPART, SQSTM1, SRI, SRSF3, SSR4, STAT1, STIP1, STK10, STK24, STMN1, STMN2, STOM, STRAP, STXBP2, STXBP3,
SUGT1, SYNCRIP, SYTL4, TAGLN2, TARS1, TBXT, TCP1, TFRC, TLN1, TMC8, TMSB10, TMSB4X, TPI1, TPM3, TPM4, TPT1, TPT1P8, TSG101, TUBB, TUBB3, TUBB4B, TWF2, TXN, TXNL1, TXNRD1,
TYMS, UBA1, UBA7, UBASH3B, UBE2K, UFM1, UGP2, UNC13D, VARS1, VASP, VCP, VDAC1, VIM, VPS25, VPS28, VPS37B, VPS4B, VTA1, WDR1, XPO1, XRCC6, YBX1, YWHAE, YWHAG, YWHAQ,
YWHAZ, ZYX

Gene set: PMC9838129-JEV2-11-12272-s003.xlsx-non Significant In P15 KIT-EVs-Gene Names KIT
Study: PMC9838129
